Organism: Drosophila melanogaster
Source: Gene Ontology annotations
Aspect: molecular function
Evidence codes: IBA biological aspect of ancestor; IEA electronic annotation; ISS sequence or structural similarity

Genes annotated directly (1):
- CG5493 (uncharacterized protein): enables, IEA; ISS; IBA

GO term: cysteine dioxygenase activity
Catalysis of the reaction: L-cysteine + O2 = 3-sulfino-L-alanine + H+.
Identifier: GO:0017172
Parent terms: is a oxidoreductase activity, acting on single donors with incorporation of molecular oxygen, incorporation of two atoms of oxygen
